Organism: Homo sapiens
Source: miEAA, miRWalk GO mature

microRNAs (30):
hsa-let-7b-5p, hsa-let-7d-5p, hsa-miR-1-3p, hsa-miR-103a-3p, hsa-miR-1229-3p, hsa-miR-124-3p, hsa-miR-1260b, hsa-miR-128-3p, hsa-miR-140-3p, hsa-miR-148b-3p, hsa-miR-155-5p, hsa-miR-16-5p, hsa-miR-186-5p, hsa-miR-192-5p, hsa-miR-193b-3p, hsa-miR-196a-5p, hsa-miR-215-5p, hsa-miR-221-3p, hsa-miR-26b-5p, hsa-miR-30c-1-3p, hsa-miR-324-5p, hsa-miR-331-3p, hsa-miR-335-5p, hsa-miR-340-5p, hsa-miR-342-3p,
hsa-miR-361-5p, hsa-miR-375-3p, hsa-miR-423-3p, hsa-miR-615-3p, hsa-miR-7-5p

microRNA set: GO0006829 zinc ion transport
